Pathway: PID_WNT_SIGNALING_PATHWAY
Species: Rattus norvegicus
Database: MSigDB C2, Enrichment Map gene sets
Note: members projected from human orthologs

Genes (25):
Atp6ap2, Cthrc1, Dkk1, Fzd1, Fzd2, Fzd4, Fzd5, Fzd6, Fzd8, Fzd9, Igfbp4, Kremen1, Lrp5, Lrp6, Ror2, Rspo1, Ryk, Wif1, Wnt1, Wnt2, Wnt3, Wnt3a, Wnt5a, Wnt7a, Wnt7b
